# sinoatrial node disease

Organism: Homo sapiens
Source: Alliance of Genome Resources disease annotations
Evidence codes: IEA electronic annotation

A heart conduction disease that is characterized by dysfunction of the impulse-generating (pacemaker) tissue located in the right atrium of the heart which generates normal sinus rhythm.

Associated genes (2):
- ANK2 (ankyrin 2): implicated via orthology, IEA based on Ank2 (Mmu)
- TRPM7 (transient receptor potential cation channel subfamily M member 7): implicated via orthology, IEA based on trpm7 (Dre)

Further genes annotated to more specific terms (7):
MYH6, CACNA1D, SCN5A, AGT, GNB2, HCN1, HCN4

Identifier: DOID:0050824
Synonyms: SA node; sinoatrial node disorder; sinuatrial node
Parent terms: is a heart conduction disease; is a muscle tissue disease
Child terms with annotated genes: sick sinus syndrome (8)
